Organism: Canis lupus familiaris
Source: Gene Ontology annotations
Aspect: biological process
Evidence codes: IEA electronic annotation

Genes annotated directly (2):
- GJA1 (gap junction protein alpha 1): involved in, IEA
- MMRN2 (multimerin 2): involved in, IEA

Further genes annotated to more specific terms (20):
EGF SOX9 SIRT6 AGT CTNNB1 PIK3CD GDNF BMP4 GATA3 LIF SMO PAX8 ABL1 LGR4 SOX8 GREM1 HOXB7 NOG SIX4 LHX1

GO term: positive regulation of morphogenesis of an epithelium
Any process that activates or increases the frequency, rate or extent of morphogenesis of an epithelium.
Identifier: GO:1905332
Synonyms: positive regulation of epithelium morphogenesis; up regulation of epithelium morphogenesis; up regulation of morphogenesis of an epithelium; up-regulation of epithelium morphogenesis; up-regulation of morphogenesis of an epithelium; upregulation of epithelium morphogenesis
Parent terms: is a positive regulation of developmental process; is a regulation of morphogenesis of an epithelium
Regulates: positively regulates morphogenesis of an epithelium
Child terms with annotated genes: positive regulation of branching involved in lung morphogenesis (1); renal vesicle induction (2); positive regulation of mesenchymal to epithelial transition involved in metanephros morphogenesis (3); positive regulation of branching involved in ureteric bud morphogenesis (11); positive regulation of epithelial tube formation (6); positive regulation of blood vessel branching (3)
